Relations of Homo sapiens MCM3AP-AS1 in curated interaction databases, through Pathway Commons

MCM3AP-AS1 interacts with MAP4K2 (BioGRID) [PMID 21900206].